GO term: spontaneous synaptic transmission
Species: Macaca mulatta
Database: Gene Ontology annotations
Description: The low level of synaptic transmission that occurs via spontaneous neurotransmitter release into the synaptic cleft in the absence of a presynaptic action potential.
Identifier: GO:0098814
Synonyms: basal synaptic transmission
Parent terms: is a chemical synaptic transmission
Child terms with annotated genes: spontaneous neurotransmitter secretion (1)
Aspect: biological process
Evidence codes: IEA electronic annotation

Genes annotated directly (1):
- CBLN2 (cerebellin 2 precursor): involved in, IEA

Further genes annotated to more specific terms (1):
STX1B
